Organism: Xenopus tropicalis
Source: Alliance of Genome Resources disease annotations
Evidence codes: IEA electronic annotation

Associated genes (9):
- dhh (desert hedgehog): implicated via orthology, IEA based on hh (Dme)
- duox1 (dual oxidase 1): implicated via orthology, IEA based on Duox (Dme)
- duox2 (dual oxidase 2): implicated via orthology, IEA based on Duox (Dme)
- gli1 (GLI family zinc finger 1): implicated via orthology, IEA based on ci (Dme)
- gli2 (GLI family zinc finger 2): implicated via orthology, IEA based on ci (Dme)
- gli3 (GLI family zinc finger 3): implicated via orthology, IEA based on ci (Dme)
- ihh (indian hedgehog): implicated via orthology, IEA based on hh (Dme)
- shh (sonic hedgehog): implicated via orthology, IEA based on hh (Dme)
- smo (smoothened, frizzled class receptor): implicated via orthology, IEA based on smo (Dme)

Further genes annotated to more specific terms (215):
ache, ada, ada.2, ada2, adipoq, akt1, alox5, antxr2, apcs.2, apcs.3, atf3, azgp1 (provisional), bche, bpi, bpi5, bpil, btn2a1, btnl8, c3, ccl20, ccl20.2, ccl20a, ccl5, ccr2, cd14,
cd274, cd36, cd36l, cd40, cd40lg, cd86, cfb, cftr, cish, clec4ml, clec6a, crp.1, crp.2, cxcl10, cxcl2, cxcl8a, cxcl8a.2, cxcl8b.2, cxcl9, cyba, cyp27b1, cyp2a6.10, cyp2a6.2, cyp2a6.4, cyp2a6.5,
cyp2a6.6, cyp2a6.7, cyp2a6.8, cyp2a6.9, ddit3, dmbt1l, dusp14, egfr, ereg, f2, fcgr1, fcrla, fcrlb, foxp3, gbe1, gbp1, gbp3, gbp5, gbp5.2, gbp6.2, gc, ggt1, gstm1, gstt1, gzma,
gzmak, ifng, ifngr2, ifngr2.2, il10, il12b, il12rb1, il18, il1b, il4r, il6, il6r, irak1, itih4, jun, LOC100485074, LOC100485233, LOC100485927, LOC100488536, LOC100490516, LOC100490686, LOC100490728, LOC100491693, LOC100491968, LOC100492134,
LOC100492966, LOC100494132, LOC100494295, LOC100494460, LOC100494525, LOC100495215, LOC100495695, LOC100495962, LOC100496716, LOC100496798, LOC100496876, LOC100497039, LOC100497195, LOC100497613, LOC100497762, LOC100497914, LOC101731336, LOC101731406, LOC101731430, LOC101731445, LOC101732468, LOC101732815, LOC101733331, LOC101733514, LOC101733573,
LOC101733623, LOC101734099, LOC101734387, LOC105945166, LOC105946938, LOC105948225, LOC105948365, LOC108646250, LOC108648274, LOC116406716, LOC116406732, LOC116406853, LOC116406854, LOC116406855, LOC116406858, LOC116406860, LOC116407627, LOC116407652, LOC116407924, LOC116407943, LOC116408033, LOC116412419, lta, marco, mbl2,
mhc1-uaa, mhc1-uba1.2, mhc1-uba12, mhc1-uba13, mhc1-uba13.2, mhc1-uba13.3, mhc1-uba13.4, mhc1-uba13.5, mhc1-uba14, mhc1-uba15, mhc1-uba16, mhc1-uba16.2, mhc1-uba16.3, mhc1-uba16.4, mhc1-uba2, mhc1-uba2.2, mhc1-uba4, mhc1-uba5, mhc1-uba6, mhc1-uba7.2, mhc1-uba7.3, mhc1-uba7.4, mhc1-uba7.5, mhc1-uba7.6, mhc1-uca,
mhc1-uda, mhc2-daa, mhc2-dab, mif, mmp9.2, mr1l, nefl, nfe2l2, nfkbia, nos2, nrg1, pdcd1, pdcd1lg2, pde4a, ptpn22, rora, rorc, serpinf1, sftpa, slc11a1, sp110, stat1, tap1, tap2, tirap,
tlr1, tlr2, tlr6, tlr8, tlr9, tnc, tnf, trem2, vdr, XB22062350, XB5889249, XB5960289, XB5962685, xilr1, xilr2

Disease: primary bacterial infectious disease
A bacterial infectious disease that results in infection by bacteria as a result of their presence or activity within the normal, healthy host, and their intrinsic virulence is, in part, a necessary consequence of their need to reproduce and spread.
Identifier: DOID:0050338
Synonyms: primary bacterial infectious diseases
Parent terms: is a bacterial infectious disease
Child terms with annotated genes: Buruli ulcer disease (1); salmonellosis (5); leprosy (27); legionellosis (3); brucellosis (7); Q fever (2); spotted fever (9); rhinoscleroma (2); Lyme disease (14); cholera (2); leptospirosis (7); Mycobacterium avium complex disease (11); plague (1); tuberculosis (194); syphilis (10); melioidosis (7); anthrax disease (1)
